# microcephalic osteodysplastic primordial dwarfism type II

Organism: Homo sapiens
Source: GenCC gene-disease validity submissions

Genes (1):
- PCNT (pericentrin): definitive (autosomal recessive, Ambry Genetics); definitive (autosomal recessive, ClinGen) PMID:18174396 PMID:26231886; strong (autosomal recessive, Labcorp Genetics (formerly Invitae)) PMID:18157127 PMID:18174396; supportive (autosomal recessive, Orphanet) PMID:18174396; 2 more

Identifier: MONDO:0008872
